# telomere maintenance via telomerase

Organism: Mus musculus
Source: Gene Ontology annotations
Aspect: biological process
Evidence codes: IBA biological aspect of ancestor; IDA direct assay; IEA electronic annotation; IGI genetic interaction; IMP mutant phenotype; ISO sequence orthology; ISS sequence or structural similarity; NAS non-traceable author statement; TAS traceable author statement

The maintenance of proper telomeric length by the addition of telomeric repeats by telomerase.

Genes annotated directly (17):
- Pot1a (protection of telomeres 1A): involved in, ISS; ISO
- Rpa1 (replication protein A1): involved in, IBA
- Acd (adrenocortical dysplasia): involved in, IEA; ISO
- Wrap53 (WD repeat containing, antisense to Trp53): involved in, ISS; IEA; ISO
- Ptges3 (prostaglandin E synthase 3): acts upstream of positive effect, IDA PMID:10197982; ISO | involved in, IBA
- Nop10 (NOP10 ribonucleoprotein): involved in, NAS PMID:20351177; ISS; IEA; ISO
- Rad50 (RAD50 double strand break repair protein): involved in, IBA; ISO
- Pinx1 (PIN2/TERF1 interacting, telomerase inhibitor 1): acts upstream of or within, ISO PMID:11701125
- Dkc1 (dyskeratosis congenita 1, dyskerin): involved in, NAS PMID:20351177; ISS; IEA; ISO
- Xrcc5 (X-ray repair complementing 5): involved in, IEA; ISO
- Terf1 (telomeric repeat binding factor 1): involved in, IBA; IEA; ISO
- Pot1b (protection of telomeres 1B): involved in, ISO
- Tert (telomerase reverse transcriptase): involved in, TAS PMID:16107853; NAS PMID:20351177; ISS; IBA; 2 more
- Hmbox1 (homeobox containing 1): involved in, IMP PMID:23685356; IEA; ISO
- Nhp2 (NHP2 ribonucleoprotein): involved in, NAS PMID:20351177; ISS; IEA; ISO
- Gar1 (GAR1 ribonucleoprotein): involved in, NAS PMID:20351177; ISS; IBA; IEA; 1 more
- Terc (telomerase RNA component): involved in, IEA

Shown not to apply (2):
- Parp4 (poly (ADP-ribose) polymerase family, member 4): acts upstream of or within, IGI with Tep1 PMID:15169895
- Tep1 (telomerase associated protein 1): acts upstream of or within, IGI with Parp4 PMID:15169895

Complexes and other annotated entities (2):
- Telomerase catalytic core complex: involved in, NAS PMID:20351177
- Telomerase holoenzyme complex: involved in, NAS PMID:20351177

Identifier: GO:0007004
Synonyms: telomerase-dependent telomere maintenance
Parent terms: is a RNA-templated DNA biosynthetic process; is a telomere maintenance via telomere lengthening
